Organism: Gallus gallus
Source: Gene Ontology annotations
Aspect: biological process
Evidence codes: IBA biological aspect of ancestor; IEA electronic annotation

Genes annotated directly: involved in, IEA (8):
CD9, HEXB, SPAM1, NPM2, ADCY3, ITPR1, NPR2, DDO

Genes annotated directly: involved in, IBA (4):
- TRPC3 (transient receptor potential cation channel subfamily C member 3)
- TRPC7 (transient receptor potential cation channel subfamily C member 7)
- TRPC6 (transient receptor potential cation channel subfamily C member 6)
- CECR2 (CECR2, histone acetyl-lysine reader)

Further genes annotated to more specific terms (31):
ADAM32, LOC423176, RIMS1, ZPBP2, VDAC2, ZPBP1, ADAM32L2, PLCZ1, IFTAP, A0A8V0ZSA4, ZP2, A0A8V0ZJ05, FETUB, MYH9, ZP3, ZP3L2, A0A8V0ZYU1, LOC107054772, SYT6, TMEM81, ZP1, ABHD2, PLCB1, WEE2, ACRL,
RAB3A, SYT8, TRIM36, HYAL3, ADAM32L1, LOC425470

GO term: single fertilization
The union of male and female gametes to form a zygote.
Identifier: GO:0007338
Parent terms: is a fertilization
Child terms with annotated genes: acrosome reaction (9); penetration of zona pellucida (1); fusion of sperm to egg plasma membrane involved in single fertilization (4); egg activation (7); sperm-egg recognition (16); female pronucleus assembly (1)
